# scrapie

Organism: Mus musculus
Source: Alliance of Genome Resources disease annotations
Evidence codes: IEA electronic annotation

A fatal disease of the nervous system in sheep and goats, characterized by pruritus, debility, and locomotor incoordination. It is caused by proteinaceous infectious particles called PRIONS.

Associated genes (1):
- Prnp (prion protein): implicated via orthology, IEA based on Prnp (Rno)

Identifier: DOID:5434
Synonyms: Rida
Parent terms: is a prion disease; is a Sheep Diseases
